Organism: Aspergillus nidulans FGSC A4
Source: Gene Ontology annotations
Aspect: molecular function
Evidence codes: IBA biological aspect of ancestor

Genes annotated directly (1):
- ANIA_10561 (small nuclear ribonucleoprotein-associated protein): enables, IBA

Further genes annotated to more specific terms (1):
ANIA_00917

GO term: snRNP binding
Binding to a small nuclear ribonucleoprotein particle.
Identifier: GO:0070990
Parent terms: is a ribonucleoprotein complex binding
Child terms with annotated genes: U1 snRNP binding (1)
